Organism: Macaca mulatta
Source: Gene Ontology annotations
Aspect: molecular function
Evidence codes: IEA electronic annotation

Genes annotated directly (1):
- LRAT (lecithin retinol acyltransferase): enables, IEA

Further genes annotated to more specific terms (4):
CPT1A, CPT1B, CPT1C, CPT2

GO term: O-palmitoyltransferase activity
Catalysis of the transfer of a palmitoyl group to an oxygen atom on the acceptor molecule.
Identifier: GO:0016416
Parent terms: is a palmitoyltransferase activity
Child terms with annotated genes: carnitine O-palmitoyltransferase activity (4)
